Organism: Drosophila melanogaster
Source: FlyBase gene groups

Members (5):
scramb1, CG6938, CG32579, scramb2, subdued

Gene group: Phospholipid scramblases (SCRAM)
Identifier: FBgg0001930
